Organism: Xenopus laevis
Source: Gene Ontology annotations
Aspect: biological process
Evidence codes: IEA electronic annotation

Genes annotated directly: acts upstream of or within, IEA (16):
- pisdl.L (phosphatidylserine decarboxylase like L homeolog)
- agpat1.L (1-acylglycerol-3-phosphate O-acyltransferase 1 L homeolog)
- agpat2.S (1-acylglycerol-3-phosphate O-acyltransferase 2 S homeolog)
- selenoi.S (selenoprotein I S homeolog)
- pisd.S (phosphatidylserine decarboxylase S homeolog)
- agpat1.S (1-acylglycerol-3-phosphate O-acyltransferase 1 S homeolog)
- chpt1.S (choline phosphotransferase 1 S homeolog)
- pisd.L (phosphatidylserine decarboxylase L homeolog)
- cdipt.L (CDP-diacylglycerol--inositol 3-phosphatidyltransferase L homeolog)
- cept1.S (choline/ethanolamine phosphotransferase 1 S homeolog)
- gpam.S (glycerol-3-phosphate acyltransferase, mitochondrial S homeolog)
- gpam.L (glycerol-3-phosphate acyltransferase, mitochondrial L homeolog)
- chpt1.L (choline phosphotransferase 1 L homeolog)
- crls1.S (cardiolipin synthase 1 S homeolog)
- isyna1.S (inositol-3-phosphate synthase 1 S homeolog)
- isyna1.L (inositol-3-phosphate synthase 1 L homeolog)

Further genes annotated to more specific terms (89):
bpnt1.L, bpnt2.L, bpnt2.S, cds1.L, cds2.L, cds2.S, dgke.L, dgke.S, dhdds.L, dhdds.S, dpm1.L, dpm1.S, dpm2.L, dpm2.S, gpat3.L, idi1.L, idi1.S, impa1.L, impa1.S, impa2.L, impa2.S, inpp1.L, lipi.L, lipi.S, mboat7.L,
mppe1.L, mtmr3.L, mtmr3.S, mtmr4.L, mtmr4.S, mvd.L, mvk.L, nus1.L, nus1.S, pcyt1a.L, pcyt1b.S, pcyt2.L, pemt.L, pgap2.L, pgap3.L, pgap4.L, pgs1.S, pi4k2a.L, pi4k2b.L, pi4k2b.S, pi4ka.L, pi4ka.S, pi4kb.L, piga.L, pigb.S,
pigc.L, pigc.S, pigf.L, pigf.S, pigg.S, pigk.S, pigl.L, pigm.L, pign.S, pigo.L, pigp.L, pigq.L, pigq.S, pigs.L, pigu.L, pigw.S, pigx.L, pik3c2a.L, pik3c2a.S, pik3c3.L, pik3ca.S, pik3cb.L, pik3cb.S, pik3cg.S, pik3r1.S,
pip4k2c.S, pld1.L, pld1.S, pld2.L, pmvk.L, ptdss1.S, ptdss2.L, ptdss2.S, srd5a3.L, srd5a3.S, tmem150a.L, uvrag.L, uvrag.S, vac14.L

GO term: phospholipid biosynthetic process
The chemical reactions and pathways resulting in the formation of a phospholipid, a lipid containing phosphoric acid as a mono- or diester.
Identifier: GO:0008654
Synonyms: phospholipid anabolism; phospholipid biosynthesis; phospholipid formation; phospholipid synthesis
Parent terms: is a phospholipid metabolic process; is a lipid biosynthetic process; is a organophosphate biosynthetic process
Child terms with annotated genes: isopentenyl diphosphate biosynthetic process (3); dolichyl monophosphate biosynthetic process (10); glycerophospholipid biosynthetic process (85); dimethylallyl diphosphate biosynthetic process (2); dolichol phosphate mannose biosynthetic process (2)
